# ZNF684 (zinc finger protein 684)

Organism: Homo sapiens
Source: ChEA3 tissue library, brain
Content: genes co-expressed with the factor in samples of this tissue

Co-expressed genes (300):
TCF23 F2RL3 CTCFL TMEM236 ANKRD10 RP11-568K15.1 RDH16 ZNF286A DYNAP AMD1P4 EFCAB3 NIBAN3 ANKS4B LSM12 SACK1F RANBP17 DCLRE1C PDE6A CASP10 ADRB3 ARL11 KCNA7 RP11-307A17.2 FCAR ATP8B3
SHISAL2A RP1-76C18.1 CFAP107 TRA2A ADH4 HCAR1 FCRL2 OCLN DCDC1 GGT6 LINC02898 NHSL1 ING3 RPS20P22 UGT1A1 PRRG4 CSNK1A1 C4orf36 G6PC1 CNOT9 TPRXL IL12RB1 AC016712.1 MCOLN3 ADGRE2
RP4-635E18.9 SRSF3 ANKLE1 IKZF3 AASS TMEM105 LILRA2 TNFRSF9 SLC22A25 SCIN KCNK6 DELEC1 ZNF284 INSL6 PKD1L2 SPATA1 FAM76A FBXO48 TRIM73 SNRPGP10 TEX35 IYD CHP2 HES2 THUMPD1
RP11-460G11.2 KIR3DX1 ACSM2A TECRL CRX MMS22L GALR1 PRKY PTBP2 SEC14L6 LGSN BSND NXNL2 TOR1AIP2 NMNAT1 GTF2IP7 PTPN7 CCL28 AP006285.1 AP006285.2 CYP1A2 ZNF665 MTPAP KLHL28 XRRA1
CABP4 C5AR2 MAPK1IP1L LY9 CLCN3P1 SLFN12L SRSF10 LDHAL6CP CPN2 IQANK1 FYB2 NUP107 HTRA4 RP11-386I23.1 CIROZ TMEM33 MCTP2 RP11-153M7.3 CA5A CKS2 ZNF43 PPP5D1P SIGLEC11 ARID2 CASP2
CTD-2206N4.4 NANOG FCN1 IGDCC4 GSG1 IARS2P1 DNAJB7 PATE4 SLC5A1 WTAP SLC27A5 RP11-286N22.8 FOXL2NB GPR65 ALPK1 ZNF738 ACSM2B CATSPERB UGT2A1 AP002962.1 EPPIN STMND1 NUDT19 TMEM184A ZNF677
C6orf132 RP11-229P13.2 HMGN2 ZC3H11D SRSF6 PSMA3 OR7D2 AL365202.1 ZNF660 RP11-123C21.2 CRACR2A ZNF814 AEBP2 ATP6V0D2 GTSF1 CCDC66 ARHGAP15 RO60 REST AP003068.18 EYS PARP15 TMEM209 PAN3 NCMAP
FANCD2 RP11-490K7.4 SPATA6L TMEM154 POTEH AKR1B15 ACTG1P9 HMGB2 TMPRSS11B ADNP NUSAP1 PTGIR ETNK1 RP11-648O15.1 RP11-74M13.4 HPSE CTD-2554C21.2 GSDMA AKAP13 USHBP1 GPR4 KRABD2 EFHC1 CTD-2311M21.2 MDM4
MORF4L1 ZNF286B CASP14 PPP6R3 MTND4P30 NPFFR1 NECTIN4 PLA2G4D ACER1 REXO1L1P PRND C1orf56 RP11-157L3.11 SGPL1 GPR82 FRG2EP RP5-1000K24.2 MEFV IQGAP3 TLCD2 GFI1B GGNBP1 FAM106A SLC30A2 CCDC38
KCNE1 GADL1 CTC-281F24.3 RP11-749H20.3 PIGR RP11-44F14.1 RP11-169L17.3 TRIM72 RAD52 IAH1 NASP TRAV29DV5 MRLN TNIP3 SULT2A1 C6orf62 CYP2B7P RP11-203I2.2 SH2D3A ZDHHC15 TNFSF14 GIPR SPIB TLK1 BRIP1
AC013474.4 AC022182.2 NDC80 RBMX RP11-153I24.5 ORC6 ADGRD2 TMPRSS4 SFXN2 H2AZ1 ZNF19 MEIOC ZNF793 TRAPPC3L YWHAQP5 GCSAML PCDHGA6 HERC2P5 GS1-124K5.2 TMSB15A TOB1 PLEKHH2 EIF4E CCDC169 RNF125
RP11-428G5.7 CFAP97D1 AC008072.1 ZNF812P HERC2P8 NBPF14 RP11-515E23.1 CEP162 LYL1 NOX5 SLC25A45 BCL2L14 ZNF562 DNASE1L3 ZNF716 SLX4IP HTN1 CLEC17A MYOM3 CEACAM1 CENPK NBPF10 ASZ1 HYAL4 CASP8
